Set: positive regulation of cellular component organization
Species: Homo sapiens
Database: Harmonizome dataset GO Biological Process Annotations
Description: Any process that activates or increases the frequency, rate or extent of a process involved in the formation, arrangement of constituent parts, or disassembly of cell structures, including the plasma membrane and any external encapsulating structures such as the cell wall and cell envelope. (Gene Ontology, GO_0051130)
Link: http://amigo.geneontology.org/amigo/term/GO:0051130
Set type: biological process
Association: gene-biological process associations from curated gene annotations
Measurement: association by literature curation

Genes (780):
ABCA7, ABI2, ABL2, ABR, ACE2, ACSL3, ACSL6, ACTN4, ACTR2, ACTR3, ACTR3B, ACTR3C, ADAM9, ADCYAP1, ADD1, ADGRL1, AGRN, AGT, AHI1, AHR, AHSG, AIM2, AJUBA, AKT1, AKT2,
ALOX15, AMBRA1, AMIGO1, ANAPC2, ANGPT1, ANK1, ANK3, ANKFY1, ANKRD1, ANXA1, ANXA2, APC, APOA1, APOA5, APOC2, APOE, AQP1, AR, ARAP1, ARF6, ARHGAP35, ARHGDIA, ARHGEF10, ARHGEF15, ARHGEF16,
ARHGEF5, ARHGEF7, ARID5A, ARL2, ARPC1A, ARPC1B, ARPC2, ARPC3, ARPC5, ARPC5L, ARRB1, ARRB2, ARSB, ASIC2, ASXL2, ATAD1, ATAT1, ATF1, ATP5IF1, ATP8A1, ATP8A2, ATRX, AURKA, AVIL, AXIN2,
AXL, AZU1, BAD, BAG4, BAIAP2L1, BAK1, BAMBI, BAX, BBS4, BCAS3, BCL2, BCL2L11, BCL6, BCL9L, BCLAF1, BCR, BDNF, BECN1, BICD1, BID, BIK, BIN1, BMF, BMP10, BMP2,
BMP5, BMP7, BMPR2, BNIP3, BRAF, BRCA1, BRD7, BRK1, BTC, C15orf62, C1QBP, C2, C2CD5, C3, CALR, CALY, CAMK1, CAMK1D, CAMK2B, CAND1, CAPG, CAPRIN1, CAPRIN2, CARMIL1, CASP8,
CAV1, CAV3, CBFA2T2, CBL, CBLL1, CBLN1, CBLN2, CCK, CCL11, CCL19, CCL2, CCL21, CCL24, CCL26, CCN2, CCNB1, CCR7, CD14, CD28, CD36, CD47, CD53, CD63, CDC20, CDC34,
CDC42, CDC42EP1, CDC42EP2, CDC42EP3, CDC42EP4, CDC42EP5, CDC50A, CDH4, CDK5, CDK5R1, CDK9, CDKL3, CDKL5, CDKN1B, CEMIP, CEP295, CFL1, CFL2, CHP1, CIB1, CIDEB, CLIP1, CLIP3, CLRN1, CLTRN,
CLU, CNOT1, CNOT2, CNOT6, CNOT6L, CNR1, CNST, CNTN1, COA3, COA8, COBL, COL16A1, COL1A1, CORO1B, CPB2, CPEB3, CRB2, CRP, CSF2, CSF3, CTBP1, CTNNB1, CTR9, CTTN, CUL3,
CUL7, CUX1, CUX2, CXCL12, CXCL13, CXCL9, CYFIP1, DAB2, DAB2IP, DAZL, DCC, DCSTAMP, DDR2, DHX36, DIXDC1, DLG1, DLGAP5, DMRT1, DMRTC2, DMTN, DNM1L, DNMT1, DNMT3B, DOC2B, DOCK2,
DPP10, DPYSL3, DRD2, DRD3, DSCAM, DSTN, DVL1, DYNLL1, DYNLL2, E2F1, EDN1, EDN3, EED, EGF, EHD1, EHD2, EIF5A, EIF5A2, EIF5AL1, ELAPOR1, ENC1, EPB41L5, EPGN, EPHA1, EPHA2,
EPHA3, EPHA4, EPHB1, EPHB2, EPHB3, EPS8L1, EPS8L2, EREG, ESPL1, ESPN, EVL, EZH2, F2RL1, FAF1, FAM162A, FAS, FBXW8, FCER1G, FER, FES, FEZ1, FGA, FGB, FGF8, FGFR1,
FGG, FHOD1, FIG4, FIS1, FKBP1B, FLNA, FLT3LG, FMN1, FN1, FNBP1L, FOSL1, FOXP3, FRMPD4, FUZ, FYN, GAS6, GATA2, GCG, GCM1, GCNT2, GDF15, GDNF, GH1, GHRL, GLIPR2,
GOLGA4, GPC3, GPER1, GPM6A, GPR65, GPRASP3, GPRC5B, GPX1, GRB2, GREM1, GSK3A, GSK3B, GSN, GZMB, H1-5, HAP1, HAS3, HAX1, HCK, HDAC6, HGF, HIP1, HNF1A, HNF1B, HNRNPK,
HOXA13, HRAS, HRG, HRK, HYAL1, ICAM1, ICE1, IDE, IGF1, IGF1R, IGF2, IL1A, IL1B, IL1RAPL1, IL2, IL5, ILK, INS, INSR, IQGAP2, IRF8, ISLR2, IST1, ITGA2, ITGA3,
ITGAV, ITGB1, ITGB1BP1, ITPKA, JARID2, JCHAIN, JDP2, JMY, JUN, KATNB1, KDR, KIDINS220, KIF5B, KIRREL1, KISS1R, KIT, KMT2A, LCN2, LCP1, LDLRAP1, LEF1, LIF, LIMK1, LIMS1, LMAN1,
LMAN2, LPAR1, LPAR3, LPIN1, LRP4, LRP5, LRP8, LRRC4B, LTK, LYN, MACF1, MAGI2, MAP1B, MAP3K1, MAPK14, MAPK3, MAPK8, MAPK9, MAPT, MARCHF5, MARK2, MBL2, MECP2, MED25, MEGF8,
MELTF, MEN1, MERTK, METRN, MFF, MFGE8, MGARP, MIB1, MIEF1, MIEF2, MIEN1, MITF, MLLT11, MLST8, MMP1, MMP3, MMP9, MOAP1, MOB2, MPP7, MPV17L2, MSX1, MSX2, MTCL1, MTF2,
MTOR, MTSS1, MUC1, MUL1, MYADM, MYB, MYF5, MYF6, MYLK3, MYO1C, MYO3A, MYO3B, MYOC, MYOD1, MYOG, NAP1L2, NCK1, NCK2, NCKAP1, NCKAP1L, NCOR1, NDEL1, NDNF, NDRG4, NEDD4L,
NEFL, NEGR1, NES, NET1, NEURL1, NEUROD2, NEUROG1, NF2, NGF, NGFR, NIPBL, NKD2, NKX2-5, NLGN1, NLGN2, NLGN3, NMT1, NOD2, NOS1, NOTCH1, NOX1, NOX4, NPHS1, NPM2, NPTN,
NR1H2, NRP1, NRXN1, NRXN3, NSMCE2, NSUN4, NTF3, NTN1, NTRK1, NTRK2, NTRK3, NUMBL, NUSAP1, OBSL1, OCSTAMP, OGA, OGT, OLFM1, OLFM4, OXT, OXTR, P2RX7, PACSIN1, PAF1, PAFAH1B1,
PAK1, PAK3, PALM, PAN3, PARK7, PAX2, PAX7, PAX8, PAXBP1, PAXIP1, PCSK9, PDCD5, PDCD6IP, PDGFB, PDGFRB, PDPK1, PDXP, PDZK1, PFDN2, PFN1, PFN2, PHF1, PHF19, PHIP, PICK1,
PIEZO1, PIK3R1, PINK1, PIWIL2, PLA2G6, PLAUR, PLCB1, PLEK, PLK1, PLK4, PLK5, PLXNA3, PLXNB1, PLXNB2, PMAIP1, POT1, PPARG, PPARGC1A, PPIF, PPM1E, PPM1F, PPP3CC, PPP3R1, PPT1, PRDM9,
PREX1, PRKCD, PRKCE, PRKCI, PRKD1, PRKD2, PRKN, PROM2, PROX1, PSEN1, PSMC5, PSRC1, PTEN, PTK2B, PTK6, PTK7, PTPN23, PTPRD, PTPRJ, PTX3, PYCARD, RAB11A, RAB21, RAB27A, RAB3GAP1,
RAB3GAP2, RAB8B, RAC1, RAC2, RAC3, RACK1, RALA, RALB, RAMP3, RANGRF, RAP1A, RAPGEF1, RAPGEF2, RAPGEF3, RB1, RCC2, RELN, RER1, RET, RGCC, RGS2, RHOA, RHOG, RHOQ, RICTOR,
RND2, RNF20, RNF40, ROBO1, ROBO2, ROCK1, ROCK2, RPS6KA4, RPS6KA5, RREB1, RTF1, RUVBL2, S100A10, SART3, SCARF1, SCGB3A1, SCIN, SCN1B, SCYL2, SDC1, SDC4, SDCBP, SELE, SEMA4D, SEMA5A,
SEMA7A, SERPINB3, SERPINE1, SERPINF1, SERPINF2, SETX, SEZ6, SFN, SFRP1, SFRP4, SFTPD, SGIP1, SH2B1, SH3GLB1, SHANK1, SHANK3, SHOX2, SIRT1, SIRT2, SKIC8, SKIL, SLAIN2, SLC11A1, SLC51B, SLIT2,
SLN, SMAD1, SMAD2, SMAD3, SMAD4, SMC5, SNAI1, SNAI2, SNCA, SNW1, SNX3, SNX9, SORBS1, SORBS3, SOX9, SPACA3, SPAST, SPHK1, SPIDR, SPIRE1, SPIRE2, SRC, SREBF1, SRF, SRPX2,
SS18L1, STK11, STK25, STMN2, STOML2, STUB1, STX18, STX3, STX4, SUMO1, SURF4, SYNDIG1, SYNJ1, SYNJ2BP, SYNPO, SYT1, SYT3, TAC1, TACR1, TAF1, TAL1, TBC1D5, TCAF1, TCAF2, TEK,
TENM1, TENM3, TERF2, TFDP1, TGFA, TGFB1, TGFB1I1, TGFB2, TGFB3, TGFBR1, THBS2, TIAM1, TINF2, TMED9, TNF, TNFRSF12A, TNFSF10, TNFSF14, TNKS, TNKS2, TOR1A, TP53, TPM1, TPPP, TPR,
TREM2, TRIM27, TRIM67, TRIOBP, TRPV2, TRPV4, TSC1, TSG101, TSPAN1, TUB, TULP1, TWF2, TWIST1, UBE2B, UBE2C, UBE2N, UBE2V2, UNC13B, UQCC1, UQCC2, VASP, VCP, VEGFA, VIL1, VLDLR,
VPS28, VPS37B, VPS4A, VPS4B, VTN, WAS, WASF1, WASF2, WASHC1, WASL, WBP2, WHAMM, WNK3, WNT1, WNT10B, WNT11, WNT3, WNT3A, WNT4, WNT5A, WNT7A, WWTR1, YWHAB, YWHAE, YWHAG,
YWHAH, YWHAQ, YWHAZ, ZNF205, ZNF703
